Disease: congenital muscular dystrophy with cataracts and intellectual disability
Species: Rattus norvegicus
Database: Alliance of Genome Resources disease annotations
Description: A congenital muscular dystrophy characterized by onset of progressive muscle weakness in early childhood with autosomal recessive inheritance that has material basis in homozygous or compound heterozygous mutation in the INPP5K gene (607875) on chromosome 17p13.
Identifier: DOID:0080197
Synonyms: congenital muscular dystrophy with cataracts and impaired intellectual development; MDCCAID
Parent terms: is a congenital muscular dystrophy; is a autosomal recessive disease; is a intellectual disability; is a limb-girdle muscular dystrophy; is a cataract
Evidence codes: IEA electronic annotation

Associated genes (1):
- Inpp5k (inositol polyphosphate-5-phosphatase K): implicated via orthology, IEA based on INPP5K (Hsa), inpp5ka (Dre)
